Phenotype: resistance to chemicals: decreased (actinomycin D) (part 1 of 3)
Species: Saccharomyces cerevisiae S288C
Database: Saccharomyces Genome Database phenotype annotations
Parent terms: is a resistance to chemicals: decreased

Genes whose perturbation gives this phenotype (903):
- AAD14: null, heterozygous diploid, systematic mutation set PMID:14718172
- AAD6 (pseudo): null, heterozygous diploid, systematic mutation set PMID:14718172
- AAR2: null, heterozygous diploid, systematic mutation set PMID:14718172
- AAT2: null, heterozygous diploid, systematic mutation set PMID:14718172
- ABD1: null, heterozygous diploid, systematic mutation set PMID:14718172
- ACA1: null, heterozygous diploid, systematic mutation set PMID:14718172
- ACM1: null, heterozygous diploid, systematic mutation set PMID:14718172
- ACP1: null, heterozygous diploid, systematic mutation set PMID:14718172
- ADD37: null, heterozygous diploid, systematic mutation set PMID:14718172
- ADE3: null, homozygous diploid, competitive growth PMID:16738548
- ADE4 (amidophosphoribosyltransferase): null, heterozygous diploid, systematic mutation set PMID:14718172
- ADG3: null, heterozygous diploid, systematic mutation set PMID:14718172
- ADH2: null, heterozygous diploid, systematic mutation set PMID:14718172
- AFG2: null, heterozygous diploid, systematic mutation set PMID:14718172
- AFT1: null, homozygous diploid, competitive growth PMID:16738548
- AFT2: null, heterozygous diploid, systematic mutation set PMID:14718172; null, heterozygous diploid, systematic mutation set PMID:24360837
- AGP1: null, heterozygous diploid, systematic mutation set PMID:14718172
- AGX1 (alanine--glyoxylate transaminase): null, heterozygous diploid, systematic mutation set PMID:14718172
- AHP1: null, heterozygous diploid, systematic mutation set PMID:14718172
- AIM19: null, heterozygous diploid, systematic mutation set PMID:14718172
- AIM26: null, homozygous diploid, competitive growth PMID:16738548
- AIM36: null, heterozygous diploid, systematic mutation set PMID:14718172
- AIM41: null, heterozygous diploid, systematic mutation set PMID:14718172
- AIM46: null, heterozygous diploid, systematic mutation set PMID:14718172
- AKR1: null, heterozygous diploid, systematic mutation set PMID:14718172
- ALA1: null, heterozygous diploid, systematic mutation set PMID:14718172
- ALG13: null, heterozygous diploid, systematic mutation set PMID:14718172
- ALG3: null, homozygous diploid, competitive growth PMID:16738548
- ALG5: null, homozygous diploid, competitive growth PMID:16738548; null, heterozygous diploid, systematic mutation set PMID:24360837
- ALG6: null, homozygous diploid, competitive growth PMID:16738548
- ALG7: null, heterozygous diploid, systematic mutation set PMID:14718172
- ALG8: null, homozygous diploid, competitive growth PMID:16738548
- ALG9: null, homozygous diploid, competitive growth PMID:16738548
- ALR2: null, heterozygous diploid, systematic mutation set PMID:14718172
- ALY1: null, heterozygous diploid, systematic mutation set PMID:14718172
- AMA1 (Ama1p): null, heterozygous diploid, systematic mutation set PMID:14718172
- ANP1: null, heterozygous diploid, systematic mutation set PMID:14718172; null, heterozygous diploid, systematic mutation set PMID:24360837
- ANT1 (Ant1p): null, heterozygous diploid, systematic mutation set PMID:14718172
- ANY1: null, homozygous diploid, competitive growth PMID:16738548
- AOS1: null, heterozygous diploid, systematic mutation set PMID:14718172
- APE2: null, heterozygous diploid, systematic mutation set PMID:14718172
- APE4: null, heterozygous diploid, systematic mutation set PMID:14718172
- API2 (Api2p): null, homozygous diploid, competitive growth PMID:16738548; null, heterozygous diploid, systematic mutation set PMID:24360837; null, homozygous diploid, systematic mutation set PMID:24360837
- APL2 (Apl2p): null, heterozygous diploid, systematic mutation set PMID:14718172; null, homozygous diploid, competitive growth PMID:16738548; null, homozygous diploid, systematic mutation set PMID:24360837
- APL5: null, homozygous diploid, competitive growth PMID:16738548; null, homozygous diploid, systematic mutation set PMID:24360837
- APL6: null, homozygous diploid, competitive growth PMID:16738548; null, homozygous diploid, systematic mutation set PMID:24360837
- APM1: null, homozygous diploid, competitive growth PMID:16738548; null, homozygous diploid, systematic mutation set PMID:24360837
- APM2 (Apm2p): null, heterozygous diploid, systematic mutation set PMID:14718172
- APM3: null, homozygous diploid, competitive growth PMID:16738548; null, homozygous diploid, systematic mutation set PMID:24360837
- APN1: null, heterozygous diploid, systematic mutation set PMID:14718172
- APN2: null, heterozygous diploid, systematic mutation set PMID:14718172
- APS1: null, homozygous diploid, competitive growth PMID:16738548
- APS3: null, homozygous diploid, competitive growth PMID:16738548; null, homozygous diploid, systematic mutation set PMID:24360837
- AQY2: null, heterozygous diploid, systematic mutation set PMID:14718172
- ARF1: null, homozygous diploid, competitive growth PMID:16738548; null, homozygous diploid, systematic mutation set PMID:24360837
- ARF3: null, heterozygous diploid, systematic mutation set PMID:14718172
- ARL1 (Arf family GTPase ARL1): null, homozygous diploid, competitive growth PMID:16738548; null, homozygous diploid, systematic mutation set PMID:24360837
- ARL3: null, homozygous diploid, competitive growth PMID:16738548; null, homozygous diploid, systematic mutation set PMID:24360837
- ARN1 (siderophore transporter): null, heterozygous diploid, systematic mutation set PMID:14718172
- ARO1: null, heterozygous diploid, systematic mutation set PMID:14718172
- ARO80: null, heterozygous diploid, systematic mutation set PMID:14718172
- ARP8: null, heterozygous diploid, systematic mutation set PMID:14718172
- ATF1: null, heterozygous diploid, systematic mutation set PMID:14718172
- ATG13 (serine/threonine protein kinase regulatory subunit ATG13): null, heterozygous diploid, systematic mutation set PMID:14718172
- ATG15: null, homozygous diploid, competitive growth PMID:16738548
- ATG16: null, heterozygous diploid, systematic mutation set PMID:14718172
- ATG19 (Atg19p): null, heterozygous diploid, systematic mutation set PMID:14718172
- ATG27: null, heterozygous diploid, systematic mutation set PMID:14718172
- ATG33: null, heterozygous diploid, systematic mutation set PMID:14718172
- ATG38: null, heterozygous diploid, systematic mutation set PMID:14718172
- AVT7: null, heterozygous diploid, systematic mutation set PMID:14718172
- BBP1: null, heterozygous diploid, systematic mutation set PMID:14718172
- BEM3: null, heterozygous diploid, systematic mutation set PMID:14718172
- BEM4 (Bem4p): null, heterozygous diploid, systematic mutation set PMID:14718172; null, homozygous diploid, competitive growth PMID:16738548; null, homozygous diploid, systematic mutation set PMID:24360837
- BFR2: null, heterozygous diploid, systematic mutation set PMID:14718172
- BIM1: null, homozygous diploid, competitive growth PMID:16738548
- BNS1: null, heterozygous diploid, systematic mutation set PMID:14718172
- BOP2: null, heterozygous diploid, systematic mutation set PMID:14718172
- BRE1: null, homozygous diploid, competitive growth PMID:16738548
- BRE2: null, homozygous diploid, competitive growth PMID:16738548
- BRE5: null, homozygous diploid, competitive growth PMID:16738548
- BRO1: null, homozygous diploid, systematic mutation set PMID:24360837
- BRP1: null, heterozygous diploid, systematic mutation set PMID:14718172
- BSC4: null, heterozygous diploid, systematic mutation set PMID:14718172
- BSD2: null, homozygous diploid, competitive growth PMID:16738548; null, homozygous diploid, systematic mutation set PMID:24360837
- BTN2: null, heterozygous diploid, systematic mutation set PMID:14718172
- BUD6: null, heterozygous diploid, systematic mutation set PMID:14718172
- BUL1: null, heterozygous diploid, systematic mutation set PMID:14718172
- CAB3: null, heterozygous diploid, systematic mutation set PMID:14718172
- CAF40: null, heterozygous diploid, systematic mutation set PMID:14718172
- CAJ1: null, heterozygous diploid, systematic mutation set PMID:14718172
- CAP2: null, heterozygous diploid, systematic mutation set PMID:14718172
- CAT5: null, heterozygous diploid, systematic mutation set PMID:14718172
- CBP3: null, heterozygous diploid, systematic mutation set PMID:14718172
- CBR1: null, heterozygous diploid, systematic mutation set PMID:14718172
- CCR4: null, homozygous diploid, competitive growth PMID:16738548
- CCW22: null, heterozygous diploid, systematic mutation set PMID:14718172
- CCZ1: null, homozygous diploid, competitive growth PMID:16738548; null, homozygous diploid, systematic mutation set PMID:24360837
- CDC16: null, heterozygous diploid, systematic mutation set PMID:14718172
- CDC20: null, heterozygous diploid, systematic mutation set PMID:24360837
- CDC21: null, heterozygous diploid, systematic mutation set PMID:14718172
- CDC26: null, heterozygous diploid, systematic mutation set PMID:14718172
- CDC4: null, heterozygous diploid, systematic mutation set PMID:14718172
- CDC50: null, homozygous diploid, systematic mutation set PMID:24360837
- CET1: null, heterozygous diploid, systematic mutation set PMID:14718172
- CEX1: null, heterozygous diploid, systematic mutation set PMID:14718172
- CHP1: null, heterozygous diploid, systematic mutation set PMID:14718172
- CIM1: null, heterozygous diploid, systematic mutation set PMID:14718172
- CIN2: null, heterozygous diploid, systematic mutation set PMID:14718172
- CIN8: null, heterozygous diploid, systematic mutation set PMID:14718172
- CIP1: null, heterozygous diploid, systematic mutation set PMID:14718172
- CIS3: null, heterozygous diploid, systematic mutation set PMID:14718172
- CIT3: null, heterozygous diploid, systematic mutation set PMID:14718172
- CKA1: null, heterozygous diploid, systematic mutation set PMID:14718172
- CLA4: null, homozygous diploid, competitive growth PMID:16738548
- CLB2: null, heterozygous diploid, systematic mutation set PMID:14718172
- CLB5: null, homozygous diploid, competitive growth PMID:16738548
- CLG1 (Clg1p): null, heterozygous diploid, systematic mutation set PMID:14718172; null, homozygous diploid, competitive growth PMID:16738548
- CLN1: null, heterozygous diploid, systematic mutation set PMID:14718172
- CMC1: null, heterozygous diploid, systematic mutation set PMID:14718172
- CNE1: null, heterozygous diploid, systematic mutation set PMID:14718172; null, homozygous diploid, competitive growth PMID:16738548
- CNM67 (Cnm67p): null, heterozygous diploid, systematic mutation set PMID:14718172
- COF1: null, heterozygous diploid, systematic mutation set PMID:14718172
- COG2: null, heterozygous diploid, systematic mutation set PMID:14718172
- COS12: null, heterozygous diploid, systematic mutation set PMID:14718172
- COX8: null, heterozygous diploid, systematic mutation set PMID:14718172
- CPR2: null, heterozygous diploid, systematic mutation set PMID:14718172
- CPR6: null, heterozygous diploid, systematic mutation set PMID:14718172
- CRG1: null, heterozygous diploid, systematic mutation set PMID:14718172
- CSE4 (centromeric DNA-binding histone H3-like protein CSE4): null, heterozygous diploid, systematic mutation set PMID:14718172
- CSG2: null, homozygous diploid, competitive growth PMID:16738548
- CSI2: null, heterozygous diploid, systematic mutation set PMID:14718172
- CSM4: null, heterozygous diploid, systematic mutation set PMID:14718172
- CTF4: null, heterozygous diploid, systematic mutation set PMID:14718172
- CTM1: null, heterozygous diploid, systematic mutation set PMID:14718172
- CTO1: null, heterozygous diploid, systematic mutation set PMID:14718172
- CUE2: null, heterozygous diploid, systematic mutation set PMID:14718172
- CUE5 (ubiquitin-binding protein CUE5): null, heterozygous diploid, systematic mutation set PMID:14718172
- CWC15: null, heterozygous diploid, systematic mutation set PMID:14718172
- CYT1: null, heterozygous diploid, systematic mutation set PMID:14718172
- DAL1 (allantoinase): null, heterozygous diploid, systematic mutation set PMID:14718172
- DAL81: null, homozygous diploid, competitive growth PMID:16738548
- DAL82: null, heterozygous diploid, systematic mutation set PMID:14718172
- DAP2: null, heterozygous diploid, systematic mutation set PMID:14718172
- DBF20: null, heterozygous diploid, systematic mutation set PMID:14718172
- DBF4: null, heterozygous diploid, systematic mutation set PMID:14718172
- DBP7: null, heterozygous diploid, systematic mutation set PMID:14718172
- DCS2: null, heterozygous diploid, systematic mutation set PMID:14718172
- DDP1: null, heterozygous diploid, systematic mutation set PMID:14718172
- DEF1 (DNA damage-responsive RNA polymerase-degradation factor DEF1): null, heterozygous diploid, systematic mutation set PMID:14718172
- DHR2: null, heterozygous diploid, systematic mutation set PMID:14718172
- DID2: null, homozygous diploid, competitive growth PMID:16738548; null, homozygous diploid, systematic mutation set PMID:24360837
- DID4: null, homozygous diploid, competitive growth PMID:16738548; null, homozygous diploid, systematic mutation set PMID:24360837
- DIE2: null, heterozygous diploid, systematic mutation set PMID:14718172
- DIM1: null, heterozygous diploid, systematic mutation set PMID:14718172
- DIT2: null, heterozygous diploid, systematic mutation set PMID:14718172
- DLD3: null, heterozygous diploid, systematic mutation set PMID:14718172
- DMA1: null, heterozygous diploid, systematic mutation set PMID:14718172
- DNL4: null, heterozygous diploid, systematic mutation set PMID:14718172
- DOG1: null, heterozygous diploid, systematic mutation set PMID:14718172
- DOM34: null, homozygous diploid, competitive growth PMID:16738548
- DON1: null, heterozygous diploid, systematic mutation set PMID:14718172
- DPM1: null, heterozygous diploid, systematic mutation set PMID:14718172
- DPS1 (aspartate--tRNA ligase DPS1): null, heterozygous diploid, systematic mutation set PMID:14718172
- DRS2: null, homozygous diploid, competitive growth PMID:16738548
- DSK2: null, heterozygous diploid, systematic mutation set PMID:14718172
- DUF1: null, homozygous diploid, competitive growth PMID:16738548
- DUS3: null, heterozygous diploid, systematic mutation set PMID:14718172
- DUS4 (tRNA dihydrouridine synthase): null, heterozygous diploid, systematic mutation set PMID:14718172
- ECL1: null, heterozygous diploid, systematic mutation set PMID:14718172
- ECM1 (Ecm1p): null, heterozygous diploid, systematic mutation set PMID:14718172
- ECM23: null, heterozygous diploid, systematic mutation set PMID:14718172
- ECM31 (3-methyl-2-oxobutanoate hydroxymethyltransferase): null, heterozygous diploid, systematic mutation set PMID:14718172
- EDC2: null, heterozygous diploid, systematic mutation set PMID:14718172
- EGD1: null, heterozygous diploid, systematic mutation set PMID:14718172; null, homozygous diploid, competitive growth PMID:16738548
- EGD2: null, homozygous diploid, competitive growth PMID:16738548
- ELA1: null, heterozygous diploid, systematic mutation set PMID:14718172
- ELC1: null, heterozygous diploid, systematic mutation set PMID:14718172
- ELM1: null, heterozygous diploid, systematic mutation set PMID:14718172; null, homozygous diploid, competitive growth PMID:16738548
- ELP3: null, heterozygous diploid, systematic mutation set PMID:14718172
- EMW1: null, heterozygous diploid, systematic mutation set PMID:14718172
- ENT5: null, heterozygous diploid, systematic mutation set PMID:14718172; null, homozygous diploid, competitive growth PMID:16738548
- EPS1: null, heterozygous diploid, systematic mutation set PMID:14718172
- EPT1: null, heterozygous diploid, systematic mutation set PMID:14718172
- ERD1: null, homozygous diploid, competitive growth PMID:16738548; null, homozygous diploid, systematic mutation set PMID:24360837
- ERG24: null, heterozygous diploid, systematic mutation set PMID:14718172
- ERG4: null, homozygous diploid, competitive growth PMID:16738548
- ERV15: null, heterozygous diploid, systematic mutation set PMID:14718172
- ERV46 (retrograde cargo receptor ERV46): null, heterozygous diploid, systematic mutation set PMID:14718172
- ESA1: null, heterozygous diploid, systematic mutation set PMID:14718172
- EST1: null, heterozygous diploid, systematic mutation set PMID:14718172
- ETT1: null, homozygous diploid, systematic mutation set PMID:24360837
- FBP26: null, heterozygous diploid, systematic mutation set PMID:14718172
- FCF1: null, heterozygous diploid, systematic mutation set PMID:14718172
- FIN1 (Fin1p): null, heterozygous diploid, systematic mutation set PMID:14718172
- FMP40: null, heterozygous diploid, systematic mutation set PMID:14718172
- FMP48: null, heterozygous diploid, systematic mutation set PMID:14718172
- FOB1: null, heterozygous diploid, systematic mutation set PMID:14718172
- FOX2: null, heterozygous diploid, systematic mutation set PMID:14718172
- FPS1: null, homozygous diploid, competitive growth PMID:16738548
- FRE6: null, heterozygous diploid, systematic mutation set PMID:14718172; null, homozygous diploid, competitive growth PMID:16738548; null, heterozygous diploid, systematic mutation set PMID:24360837
- FUM1 (fumarase FUM1): null, homozygous diploid, competitive growth PMID:16738548
- FYV10: null, heterozygous diploid, systematic mutation set PMID:14718172
- FZF1: null, heterozygous diploid, systematic mutation set PMID:14718172
- GAS3: null, heterozygous diploid, systematic mutation set PMID:14718172
- GCN3: null, heterozygous diploid, systematic mutation set PMID:14718172
- GCR2: null, heterozygous diploid, systematic mutation set PMID:14718172
- GDA1: null, homozygous diploid, competitive growth PMID:16738548
- GDH1: null, heterozygous diploid, systematic mutation set PMID:14718172
- GEP3: null, heterozygous diploid, systematic mutation set PMID:14718172
- GET2: null, homozygous diploid, competitive growth PMID:16738548
- GET4: null, heterozygous diploid, systematic mutation set PMID:14718172
- GGA1: null, heterozygous diploid, systematic mutation set PMID:14718172
- GIC1 (Gic1p): null, heterozygous diploid, systematic mutation set PMID:14718172
- GID7: null, heterozygous diploid, systematic mutation set PMID:14718172
- GIM3: null, heterozygous diploid, systematic mutation set PMID:14718172
- GIR2: null, heterozygous diploid, systematic mutation set PMID:14718172
- GIT1: null, homozygous diploid, systematic mutation set PMID:24360837
- GMH1 (Gmh1p): null, heterozygous diploid, systematic mutation set PMID:14718172
- GNA1: null, heterozygous diploid, systematic mutation set PMID:14718172
- GOS1: null, homozygous diploid, competitive growth PMID:16738548
- GPB1 (Gpb1p): null, heterozygous diploid, systematic mutation set PMID:14718172
- GPD2: null, homozygous diploid, competitive growth PMID:16738548
- GPI11: null, heterozygous diploid, systematic mutation set PMID:14718172
- GPX1: null, heterozygous diploid, systematic mutation set PMID:14718172
- GPX2 (glutathione peroxidase GPX2): null, heterozygous diploid, systematic mutation set PMID:14718172
- GSP1: null, heterozygous diploid, systematic mutation set PMID:14718172
- GSY2: null, heterozygous diploid, systematic mutation set PMID:14718172
- GTF1: null, heterozygous diploid, systematic mutation set PMID:14718172
- GTO3: null, heterozygous diploid, systematic mutation set PMID:14718172
- GTT2: null, heterozygous diploid, systematic mutation set PMID:14718172
- GTT3: null, heterozygous diploid, systematic mutation set PMID:14718172
- GYL1: null, heterozygous diploid, systematic mutation set PMID:14718172
- HAP4: null, heterozygous diploid, systematic mutation set PMID:14718172
- HAS1: null, heterozygous diploid, systematic mutation set PMID:14718172
- HBS1: null, heterozygous diploid, systematic mutation set PMID:14718172; null, homozygous diploid, competitive growth PMID:16738548
- HEL2: null, heterozygous diploid, systematic mutation set PMID:14718172
- HEM14: null, heterozygous diploid, systematic mutation set PMID:14718172
- HEM2: null, heterozygous diploid, systematic mutation set PMID:14718172
- HFI1: null, heterozygous diploid, systematic mutation set PMID:14718172
- HHT1: null, homozygous diploid, competitive growth PMID:16738548
- HKR1: null, heterozygous diploid, systematic mutation set PMID:14718172
- HMF1 (putative isoleucine biosynthesis protein HMF1): null, heterozygous diploid, systematic mutation set PMID:14718172
- HOC1: null, homozygous diploid, competitive growth PMID:16738548
- HOG1: null, heterozygous diploid, systematic mutation set PMID:14718172
- HOI1: null, heterozygous diploid, systematic mutation set PMID:14718172
- HOM2: null, homozygous diploid, competitive growth PMID:16738548
- HOM3 (aspartate kinase): null, homozygous diploid, competitive growth PMID:16738548
- HOM6: null, homozygous diploid, competitive growth PMID:16738548
- HOS3: null, heterozygous diploid, systematic mutation set PMID:14718172
- HOT13: null, heterozygous diploid, systematic mutation set PMID:14718172
- HPC2: null, heterozygous diploid, systematic mutation set PMID:14718172
- HRB1: null, heterozygous diploid, systematic mutation set PMID:24360837
- HRR25: null, heterozygous diploid, systematic mutation set PMID:14718172
- HSC82: null, heterozygous diploid, systematic mutation set PMID:14718172
- HSL1: null, homozygous diploid, competitive growth PMID:16738548
- HSP10: null, heterozygous diploid, systematic mutation set PMID:14718172
- HSP30 (Hsp30p): null, heterozygous diploid, systematic mutation set PMID:14718172
- HST3: null, heterozygous diploid, systematic mutation set PMID:14718172
- HTA2: null, homozygous diploid, competitive growth PMID:16738548
- HTB1: null, heterozygous diploid, systematic mutation set PMID:14718172; null, heterozygous diploid, systematic mutation set PMID:24360837
- HUR1: null, homozygous diploid, systematic mutation set PMID:24360837
- HVG1: null, heterozygous diploid, systematic mutation set PMID:14718172
- HXK2: null, homozygous diploid, competitive growth PMID:16738548
- HXT1: null, heterozygous diploid, systematic mutation set PMID:14718172
- HXT3: null, heterozygous diploid, systematic mutation set PMID:14718172
- ICY1: null, heterozygous diploid, systematic mutation set PMID:14718172
- IDS2: null, heterozygous diploid, systematic mutation set PMID:14718172
- IGO1: null, heterozygous diploid, systematic mutation set PMID:14718172
- ILV1: null, homozygous diploid, competitive growth PMID:16738548
- ILV6: null, heterozygous diploid, systematic mutation set PMID:14718172
- IMH1: null, heterozygous diploid, systematic mutation set PMID:14718172
- IMP21: null, homozygous diploid, competitive growth PMID:16738548
- INA22: null, heterozygous diploid, systematic mutation set PMID:14718172
- INP51: null, homozygous diploid, competitive growth PMID:16738548
- INP53: null, homozygous diploid, competitive growth PMID:16738548; null, homozygous diploid, systematic mutation set PMID:24360837
- IRC14: null, heterozygous diploid, systematic mutation set PMID:14718172
- IRC3: null, heterozygous diploid, systematic mutation set PMID:14718172
- ISA1: null, heterozygous diploid, systematic mutation set PMID:14718172
- ISC1 (inositol phosphosphingolipid phospholipase): null, homozygous diploid, competitive growth PMID:16738548
- IST1: null, heterozygous diploid, systematic mutation set PMID:14718172
- IST2 (Ist2p): null, homozygous diploid, competitive growth PMID:16738548
- ISU2: null, heterozygous diploid, systematic mutation set PMID:14718172
- JNM1: null, heterozygous diploid, systematic mutation set PMID:14718172
- KAR1: null, heterozygous diploid, systematic mutation set PMID:14718172
- KCC4: null, heterozygous diploid, systematic mutation set PMID:14718172
- KCH1 (Kch1p): null, homozygous diploid, competitive growth PMID:16738548
- KEG1 (Keg1p): null, heterozygous diploid, systematic mutation set PMID:14718172
- KES1: null, homozygous diploid, competitive growth PMID:16738548
- KIN3: null, heterozygous diploid, systematic mutation set PMID:14718172; null, homozygous diploid, competitive growth PMID:16738548
- KIP2: null, heterozygous diploid, systematic mutation set PMID:14718172
- KIP3: null, heterozygous diploid, systematic mutation set PMID:14718172
- KNS1: null, heterozygous diploid, systematic mutation set PMID:14718172
- KRE1: null, homozygous diploid, competitive growth PMID:16738548; null, homozygous diploid, systematic mutation set PMID:24360837
- KTA1 (K62 aerolysin-like protein KTA1): null, heterozygous diploid, systematic mutation set PMID:14718172
- LAA2: null, homozygous diploid, competitive growth PMID:16738548
- LAG1: null, heterozygous diploid, systematic mutation set PMID:14718172
- LAM4: null, heterozygous diploid, systematic mutation set PMID:14718172
- LAP3: null, homozygous diploid, competitive growth PMID:16738548
- LAS21: null, homozygous diploid, competitive growth PMID:16738548
- LCB3: null, heterozygous diploid, systematic mutation set PMID:14718172
